# regulation of the force of heart contraction by cardiac conduction (GO:0086092)

Organism: Homo sapiens
Source: miEAA, GO Annotations indirect mature

microRNAs (30):
hsa-miR-106b-5p hsa-miR-122-5p hsa-miR-147a hsa-miR-15a-5p hsa-miR-15b-5p hsa-miR-16-5p hsa-miR-185-5p hsa-miR-195-5p hsa-miR-19a-3p hsa-miR-19b-3p hsa-miR-32-5p hsa-miR-331-3p hsa-miR-3911 hsa-miR-4265 hsa-miR-4271 hsa-miR-4296 hsa-miR-4322 hsa-miR-4433b-3p hsa-miR-4533 hsa-miR-4725-3p hsa-miR-4747-5p hsa-miR-5196-5p hsa-miR-574-5p hsa-miR-644a hsa-miR-6780b-5p
hsa-miR-6783-5p hsa-miR-6867-5p hsa-miR-7845-5p hsa-miR-92a-3p hsa-miR-92b-3p
